Organism: Homo sapiens
Source: TFLink, small- and large-scale evidence (part 3 of 3)

Targets, continued:
RANBP1, RANBP10, RANBP2, RANBP6, RANBP9, RANGAP1, RANGRF, RAP1A, RAP1B, RAP1GAP, RAPGEF2, RAPGEF3, RAPGEF6, RAPGEFL1, RAPH1, RAPSN, RARA, RARG, RARS1, RARS2, RASA1, RASA2, RASA4, RASD1, RASD2,
RASGEF1A, RASGEF1B, RASGRF1, RASGRF2, RASGRP1, RASGRP2, RASGRP4, RASIP1, RASL10A, RASL10B, RASL11A, RASSF1, RASSF10, RASSF2, RASSF4, RASSF5, RASSF7, RASSF8, RAVER1, RAVER2, RAX2, RB1CC1, RBAK, RBAK-RBAKDN, RBBP8,
RBBP9, RBCK1, RBFA, RBFOX1, RBFOX2, RBFOX3, RBKS, RBL1, RBL2, RBM10, RBM12, RBM14, RBM15, RBM15B, RBM17, RBM18, RBM19, RBM22, RBM25, RBM27, RBM28, RBM3, RBM33, RBM34, RBM39,
RBM4, RBM42, RBM45, RBM4B, RBM6, RBMX2, RBMXL1, RBP4, RBPJ, RBPJL, RBPMS, RBPMS2, RBSN, RBX1, RC3H2, RCAN1, RCC1, RCC2, RCCD1, RCE1, RCHY1, RCL1, RCN1, RCN3, RCOR2,
RCOR3, RDH10, RDH13, RDH14, RDX, REC8, RECQL4, RECQL5, REDIC1, REEP2, REEP3, REEP6, RELA, RELN, REM1, REM2, RENBP, REPS1, RER1, RERE, RERG, RESF1, RESP18, RETREG2, REV1,
REV3L, REX1BD, REXO1, REXO2, REXO4, REXO5, RFC1, RFC5, RFESD, RFFL, RFK, RFLNA, RFT1, RFTN1, RFWD3, RFX1, RFX2, RFX3, RFX5, RFX8, RFXANK, RGL1, RGL2, RGMB, RGPD3,
RGS10, RGS11, RGS12, RGS14, RGS17, RGS2, RGS3, RGS5, RGS7BP, RGS9, RGS9BP, RHBDD2, RHBDD3, RHBDF1, RHBDF2, RHBDL1, RHCE, RHEB, RHEBL1, RHNO1, RHOA, RHOBTB2, RHOBTB3, RHOC, RHOF,
RHOG, RHOQ, RHOT1, RHOT2, RHOU, RHPN1, RHPN2, RIBC1, RIC1, RIC8A, RIC8B, RICTOR, RIDA, RIF1, RIIAD1, RILP, RILPL1, RILPL2, RIMKLA, RIMKLB, RIMOC1, RIMS1, RIMS2, RIN1, RIN2,
RING1, RINL, RIOK3, RIOX1, RIOX2, RIPK1, RIPOR1, RIPOR3, RIT1, RLF, RLIG1, RMC1, RMDN1, RMDN3, RMI1, RMI2, RMND5A, RMND5B, RMP64, RNASE11, RNASE4, RNASEH1, RNASEH2C, RNASEK, RNASEK-C17orf49,
RNASET2, RND2, RND3, RNF10, RNF103, RNF11, RNF111, RNF114, RNF121, RNF123, RNF126, RNF128, RNF13, RNF130, RNF135, RNF138, RNF139, RNF14, RNF141, RNF144A, RNF144B, RNF145, RNF157, RNF166, RNF167,
RNF168, RNF169, RNF170, RNF180, RNF181, RNF182, RNF183, RNF187, RNF19A, RNF19B, RNF2, RNF212, RNF213, RNF214, RNF215, RNF216, RNF220, RNF223, RNF224, RNF225, RNF227, RNF24, RNF25, RNF31, RNF32,
RNF38, RNF39, RNF4, RNF40, RNF41, RNF43, RNF44, RNF6, RNF7, RNFT1, RNFT2, RNGTT, RNH1, RNLS, RNPEP, RNPEPL1, RNPS1, RO60, ROBO3, ROBO4, ROCK1, ROCK2, ROGDI, ROM1, ROMO1,
ROPN1L, ROR1, ROR2, RORC, RP2, RP9, RPAIN, RPAP1, RPAP2, RPAP3, RPE, RPF1, RPF2, RPGR, RPGRIP1, RPGRIP1L, RPH3AL, RPL10, RPL10A, RPL11, RPL12, RPL13, RPL13A, RPL14, RPL15,
RPL17, RPL17-C18orf32, RPL18, RPL18A, RPL19, RPL21, RPL22L1, RPL23A, RPL26, RPL26L1, RPL27A, RPL28, RPL29, RPL3, RPL31, RPL32, RPL35, RPL36, RPL36AL, RPL37A, RPL39L, RPL5, RPL6, RPL7, RPL7A,
RPL8, RPL9, RPLP0, RPLP1, RPN1, RPN2, RPP14, RPP21, RPP25, RPP25L, RPP30, RPP38, RPP40, RPRD1B, RPRD2, RPRM, RPRML, RPS10, RPS10-NUDT3, RPS12, RPS15, RPS15A, RPS16, RPS17, RPS18,
RPS19, RPS20, RPS21, RPS23, RPS24, RPS27A, RPS27L, RPS29, RPS3, RPS3A, RPS4X, RPS5, RPS6KA1, RPS6KA2, RPS6KA3, RPS6KA4, RPS6KB1, RPS6KC1, RPS6KL1, RPS7, RPS8, RPS9, RPUSD1, RPUSD3, RPUSD4,
RRAGA, RRAGB, RRAGC, RRAS, RRAS2, RRBP1, RREB1, RRM2, RRM2B, RRN3, RRP1, RRP12, RRP15, RRP1B, RRP36, RRP7A, RRP8, RSAD1, RSBN1, RSBN1L, RSF1, RSL1D1, RSPH1, RSPH14, RSPH3,
RSPH6A, RSPH9, RSPO1, RSPO3, RSPRY1, RSRC1, RSRC2, RSRP1, RSU1, RTCA, RTEL1, RTEL1-TNFRSF6B, RTF2, RTKN2, RTL8A, RTL8B, RTN2, RTN3, RTN4, RTN4IP1, RTN4R, RUBCN, RUBCNL, RUFY1, RUFY2,
RUFY3, RUMY2, RUNDC1, RUNDC3A, RUNX1, RUNX2, RUNX3, RUSC1, RUSC2, RUSF1, RUVBL1, RUVBL2, RWDD1, RWDD2A, RWDD2B, RWDD4, RXFP3, RXRB, RXYLT1, RYBP, RYK, RYR1, S100A1, S100A10, S100A11,
S100A13, S100A16, S100A2, S100B, S100PBP, S1PR1, S1PR2, S1PR3, SAAL1, SACK1B, SACK1D, SACK1E, SACK1G, SACK1H, SAE1, SAFB, SAFB2, SALL1, SAMD10, SAMD11, SAMD12, SAMD14, SAMD15, SAMD4A, SAMD4B,
SAMD8, SAMHD1, SAMM50, SAMTOR, SANBR, SAP18, SAP25, SAP30, SAP30BP, SAPCD1, SAPCD2, SAR1A, SAR1B, SARDH, SARS1, SARS2, SART1, SART3, SASS6, SAT1, SAT2, SATB2, SAV1, SAXO1, SAXO2,
SAXO5, SAXO6, SAYSD1, SBDS, SBF1, SBF2, SBNO2, SCAF1, SCAF4, SCAF8, SCAI, SCAMP2, SCAMP3, SCAMP4, SCAMP5, SCAND3, SCAP, SCAPER, SCARA5, SCARB1, SCARB2, SCARF1, SCARF2, SCCPDH, SCD,
SCFD1, SCG3, SCG5, SCGB3A1, SCGN, SCHIP1, SCLT1, SCLY, SCMH1, SCML2, SCN1B, SCN3B, SCN4B, SCN5A, SCN8A, SCNN1A, SCNN1D, SCNN1G, SCO1, SCO2, SCOC, SCP2, SCPEP1, SCRIB, SCRN3,
SCTR, SCUBE3, SCYL1, SCYL2, SCYL3, SDC1, SDC3, SDC4, SDCBP, SDCCAG8, SDE2, SDF2, SDF4, SDHA, SDHAF1, SDHAF2, SDHAF3, SDHAF4, SDHD, SDK1, SDR39U1, SEC11A, SEC13, SEC14L1, SEC14L2,
SEC14L4, SEC14L5, SEC14L6, SEC16A, SEC22A, SEC22C, SEC23A, SEC23IP, SEC24C, SEC24D, SEC31A, SEC61A1, SEC61A2, SEC62, SEC63, SECISBP2, SECISBP2L, SEL1L, SEL1L3, SELENBP1, SELENOF, SELENOH, SELENOI, SELENOK, SELENOM,
SELENOO, SELENOS, SELPLG, SEM1, SEMA3B, SEMA3F, SEMA3G, SEMA4A, SEMA4B, SEMA4C, SEMA4D, SEMA4G, SEMA5B, SEMA6A, SEMA6B, SEMA6C, SEMA6D, SEMA7A, SENP1, SENP2, SENP3, SENP3-EIF4A1, SENP5, SENP6, SENP8,
SEPHS1, SEPSECS, SEPTIN1, SEPTIN7, SEPTIN8, SEPTIN9, SERAC1, SERBP1, SERF2, SERHL2, SERINC3, SERINC4, SERINC5, SERPINA5, SERPINB1, SERPINB6, SERPINB8, SERPINB9, SERPINE2, SERPINF1, SERPING1, SERPINH1, SERPINI1, SERTAD1, SERTAD2,
SERTAD3, SESN1, SESN2, SESN3, SESTD1, SET, SETBP1, SETD1A, SETD1B, SETD4, SETD5, SETD6, SETD7, SETD9, SETDB1, SETDB2, SETMAR, SEZ6L2, SF1, SF3A1, SF3A2, SF3A3, SF3B2, SF3B3, SF3B4,
SF3B5, SF3B6, SFI1, SFMBT1, SFMBT2, SFRP5, SFSWAP, SFT2D2, SFT2D3, SFTA2, SFTPB, SFXN3, SFXN4, SFXN5, SGCB, SGCE, SGF29, SGK3, SGMS1, SGMS2, SGO2, SGPP1, SGSH, SGSM2, SGSM3,
SGTB, SH2B1, SH2B2, SH2B3, SH2D3A, SH2D3C, SH2D5, SH2D6, SH3BGR, SH3BGRL2, SH3BGRL3, SH3BP1, SH3BP2, SH3BP5L, SH3GL1, SH3GL3, SH3GLB2, SH3PXD2B, SH3RF1, SH3RF2, SH3TC1, SH3TC2, SH3YL1, SHANK1, SHANK2,
SHARPIN, SHB, SHBG, SHC2, SHCBP1, SHF, SHFL, SHH, SHISA5, SHISAL2B, SHKBP1, SHLD1, SHLD2, SHLD3, SHMT2, SHOC1, SHOC2, SHOX2, SHQ1, SHROOM1, SHROOM3, SIAH1, SIAH2, SIDT1, SIDT2,
SIGIRR, SIGLEC10, SIK2, SIK3, SIKE1, SIL1, SIM2, SIN3A, SIN3B, SINHCAF, SIPA1, SIPA1L1, SIPA1L3, SIRAL1, SIRAL2, SIRT3, SIRT5, SIRT6, SIRT7, SIVA1, SIX1, SIX4, SIX5, SKA2, SKAP2,
SKI, SKIC2, SKIC8, SKIDA1, SKIL, SKP1, SKP2, SLAIN1, SLC10A7, SLC11A2, SLC12A2, SLC12A4, SLC12A5, SLC12A6, SLC12A7, SLC12A9, SLC13A3, SLC15A3, SLC15A4, SLC16A10, SLC16A11, SLC16A3, SLC16A7, SLC16A9, SLC17A3,
SLC17A5, SLC17A9, SLC18A3, SLC18B1, SLC19A1, SLC19A3, SLC1A1, SLC1A4, SLC1A5, SLC20A1, SLC20A2, SLC22A11, SLC22A23, SLC22A31, SLC22A6, SLC23A2, SLC24A1, SLC25A10, SLC25A11, SLC25A12, SLC25A13, SLC25A14, SLC25A15, SLC25A16, SLC25A17,
SLC25A19, SLC25A20, SLC25A21, SLC25A22, SLC25A23, SLC25A24, SLC25A25, SLC25A29, SLC25A30, SLC25A34, SLC25A35, SLC25A36, SLC25A39, SLC25A4, SLC25A42, SLC25A44, SLC25A45, SLC25A48, SLC25A5, SLC25A51, SLC25A6, SLC26A1, SLC26A10P, SLC26A11, SLC26A2,
SLC26A6, SLC26A9, SLC27A1, SLC27A2, SLC27A3, SLC27A4, SLC27A5, SLC27A6, SLC28A1, SLC29A1, SLC29A2, SLC29A4, SLC2A11, SLC2A13, SLC2A4RG, SLC2A6, SLC2A8, SLC2A9, SLC30A1, SLC30A10, SLC30A2, SLC30A3, SLC30A4, SLC30A6, SLC33A2,
SLC34A3, SLC35A1, SLC35A2, SLC35A3, SLC35A4, SLC35B1, SLC35B2, SLC35B3, SLC35B4, SLC35C1, SLC35D2, SLC35D4, SLC35E1, SLC35E3, SLC35F1, SLC35F2, SLC35F4, SLC35F6, SLC35G1, SLC35G5, SLC35H1, SLC36A1, SLC36A4, SLC37A1, SLC37A2,
SLC37A3, SLC38A1, SLC38A10, SLC38A11, SLC38A12, SLC38A2, SLC38A4, SLC38A6, SLC38A7, SLC39A1, SLC39A10, SLC39A13, SLC39A14, SLC39A3, SLC39A4, SLC39A7, SLC39A9, SLC3A2, SLC40A1, SLC41A3, SLC43A1, SLC43A2, SLC43A3, SLC44A1, SLC44A2,
SLC44A3, SLC44A4, SLC45A1, SLC45A3, SLC46A1, SLC47A1, SLC48A1, SLC49A3, SLC4A11, SLC4A2, SLC4A3, SLC4A5, SLC4A7, SLC4A8, SLC50A1, SLC51A, SLC52A1, SLC52A2, SLC52A3, SLC5A1, SLC5A11, SLC5A2, SLC5A3, SLC5A6, SLC60A1,
SLC60A2, SLC66A1, SLC66A2, SLC66A3, SLC67A1, SLC67A1-AS, SLC67A2, SLC68A1, SLC6A1, SLC6A2, SLC6A3, SLC6A4, SLC6A6, SLC6A8, SLC6A9, SLC71A2, SLC75A1, SLC7A10, SLC7A6, SLC7A6OS, SLC7A7, SLC7A8, SLC8A1, SLC8A2, SLC8B1,
SLC9A1, SLC9A4, SLC9A5, SLC9B1, SLC9B2, SLC9D1, SLCO2B1, SLCO3A1, SLCO4A1, SLCO4C1, SLCO5A1, SLF2, SLFN5, SLFNL1, SLIRP, SLIRP-OT1, SLITRK5, SLK, SLMAP, SLTM, SLU7, SLURP1, SLX4IP, SLX9, SMAD1,
SMAD2, SMAD3, SMAD4, SMAD5, SMAD6, SMAD7, SMAGP, SMAP1, SMARCA2, SMARCA4, SMARCA5, SMARCAD1, SMARCAL1, SMARCC1, SMARCC2, SMARCD1, SMARCD2, SMARCD3, SMARCE1, SMC1A, SMC2, SMC6, SMCHD1, SMDT1, SMG1,
SMG6, SMG7, SMIM10L1, SMIM12, SMIM13, SMIM15, SMIM19, SMIM20, SMIM24, SMIM26, SMIM29, SMIM36, SMIM43, SMIM5, SMIM8, SMKR1, SMO, SMOX, SMPD1, SMPD2, SMPD3, SMPD4, SMTN, SMU1, SMUG1,
SMURF2, SMYD2, SMYD3, SMYD5, SNAP23, SNAP47, SNAP91, SNAPC2, SNAPC3, SNAPC4, SNAPC5, SNAPIN, SNCB, SND1, SNED1, SNF8, SNORC, SNRK, SNRNP200, SNRNP35, SNRNP40, SNRNP70, SNRPB, SNRPB2, SNRPD1,
SNRPD2, SNRPD3, SNRPE, SNRPG, SNRPN, SNTB2, SNTG2, SNUPN, SNURF, SNX11, SNX12, SNX14, SNX15, SNX16, SNX17, SNX19, SNX21, SNX24, SNX27, SNX3, SNX32, SNX33, SNX4, SNX5, SNX6,
SNX7, SNX8, SNX9, SOAT1, SOAT2, SOCS1, SOCS2, SOCS3, SOCS4, SOCS5, SOCS7, SOD1, SOD2, SOHLH2, SORBS1, SORBS3, SORD, SORL1, SORT1, SOS1, SOS2, SOWAHD, SOX12, SOX13, SOX15,
SOX2, SOX30, SOX6, SOX9, SP1, SP100, SP2, SP3, SP4, SP5, SP9, SPA17, SPACA5, SPACA6, SPACA9, SPAG1, SPAG16, SPAG4, SPAG5, SPAG6, SPAG7, SPAST, SPATA1, SPATA13, SPATA2,
SPATA20, SPATA24, SPATA32, SPATA33, SPATA6L, SPATA7, SPATC1L, SPATS1, SPATS2, SPATS2L, SPC24, SPC25, SPCS1, SPCS2, SPDL1, SPDYA, SPDYC, SPECC1, SPECC1L, SPEF1, SPEF2, SPEG, SPEM3, SPEN, SPESP1,
SPG11, SPG21, SPG7, SPHK1, SPHK2, SPI1, SPIB, SPICE1, SPIN1, SPIN2B, SPINDOC, SPIRE1, SPIRE2, SPMAP2, SPMIP1, SPMIP4, SPMIP8, SPNS1, SPNS2, SPOCD1, SPOCK2, SPON2, SPOP, SPPL3, SPRED2,
SPRED3, SPRING, SPRN, SPRY1, SPRY2, SPRYD4, SPRYD7, SPSB1, SPSB2, SPSB3, SPSB4, SPTAN1, SPTB, SPTBN1, SPTBN4, SPTBN5, SPTLC1, SPTLC2, SPTY2D1, SQLE, SQOR, SQSTM1, SRA1, SRBD1, SRC,
SRCAP, SRCIN1, SRD5A3, SREBF1, SREBF2, SRGAP1, SRGAP2C, SRGAP3, SRL, SRM, SRP14, SRP19, SRP54, SRP68, SRP72, SRPK1, SRPK3, SRPRA, SRPRB, SRRD, SRRM1, SRRM2, SRRM3, SRRM4, SRRM5,
SRRT, SRSF1, SRSF11, SRSF12, SRSF2, SRSF3, SRSF4, SRSF5, SRSF8, SRXN1, SS18, SS18L1, SS18L2, SSB, SSBP1, SSBP2, SSBP3, SSBP4, SSC4D, SSC5D, SSH2, SSH3, SSMEM1, SSPN, SSPOP,
SSR3, SSR4, SSRP1, SSTR2, SSTR3, SSU72, SSX2IP, ST13, ST3GAL1, ST3GAL2, ST3GAL3, ST3GAL5, ST6GAL1, ST6GAL2, ST6GALNAC2, ST6GALNAC6, ST7L, STAB1, STAG1, STAG2, STAG3, STAM2, STAP2, STARD10, STARD3,
STARD3NL, STARD4, STARD6, STARD7, STARD8, STAT1, STAT2, STAT5B, STAT6, STAU1, STAU2, STC2, STEAP1, STEAP1B, STEAP3, STIL, STIM2, STING1, STIP1, STK10, STK11IP, STK16, STK17A, STK25, STK26,
STK3, STK32C, STK33, STK35, STK36, STK38L, STK40, STKLD1, STMN1, STMN3, STMND1, STMP1, STOML1, STOML2, STON1, STOX1, STOX2, STPG1, STPG2, STPG3, STPG4, STRADA, STRADB, STRBP, STRN3,
STRN4, STT3B, STUB1, STX10, STX11, STX12, STX16, STX16-NPEPL1, STX17, STX18, STX1B, STX8, STXBP1, STXBP2, STXBP3, STXBP4, STXBP5, STXBP5L, STXBP6, STYX, STYXL1, SUB1, SUCLA2, SUCLG2, SUCO,
SUDS3, SUGCT, SUGP2, SUGT1, SULF2, SULT1A1, SULT6B1, SUMF1, SUMF2, SUMO1, SUMO3, SUN1, SUN2, SUN5, SUOX, SUPT16H, SUPT20H, SUPT3H, SUPT4H1, SUPT5H, SUPT6H, SUPV3L1, SURF4, SURF6, SUSD1,
SUSD2, SUSD4, SUV39H1, SUV39H2, SUZ12, SVBP, SVOP, SWI5, SWSAP1, SWT1, SYAP1, SYBU, SYCE1, SYCE2, SYCE3, SYCP2, SYCP3, SYDE1, SYDE2, SYK, SYMPK, SYN2, SYN3, SYNC, SYNCRIP,
SYNE1, SYNE4, SYNGAP1, SYNGR2, SYNGR3, SYNJ1, SYNJ2, SYNRG, SYP, SYPL1, SYPL2, SYT15, SYT16, SYT17, SYT5, SYT7, SYTL1, SYTL2, SYVN1, SZRD1, SZT2, TAB1, TAB2, TAB3, TACC1,
TACC2, TACC3, TACO1, TACR1, TADA1, TADA3, TAF10, TAF11, TAF12, TAF13, TAF1C, TAF1D, TAF2, TAF4, TAF5, TAF5L, TAF6, TAF6L, TAF7, TAF8, TAF9, TAF9B, TAFA2, TAFA5, TAFAZZIN,
TAGLN, TAGLN2, TALDO1, TAMALIN, TAMM41, TANC1, TANGO2, TANGO6, TANK, TAOK1, TAOK2, TAP1, TAP2, TAPBP, TAPT1, TARBP1, TARBP2, TARDBP, TARS1, TAS1R1, TAS1R3, TASOR2, TASP1, TATDN1, TATDN3,
TBC1D10A, TBC1D10B, TBC1D10C, TBC1D13, TBC1D14, TBC1D16, TBC1D17, TBC1D19, TBC1D2, TBC1D20, TBC1D22A, TBC1D22B, TBC1D25, TBC1D2B, TBC1D30, TBC1D31, TBC1D32, TBC1D4, TBC1D7, TBC1D8, TBC1D9B, TBCA, TBCB, TBCCD1, TBCD,
TBCE, TBCEL, TBCK, TBK1, TBKBP1, TBL1XR1, TBL3, TBP, TBPL1, TBX2, TBX20, TBX4, TBX5, TBX6, TBXA2R, TBXAS1, TCAF1, TCAP, TCEA1, TCEA2, TCEA3, TCEANC2, TCF12, TCF19, TCF25,
TCF3, TCF4, TCF7, TCF7L1, TCFL5, TCHP, TCIRG1, TCOF1, TCP1, TCP10L, TCP11L2, TCTA, TCTN3, TDH, TDP1, TDP2, TDRD10, TDRD12, TDRD15, TEAD1, TEAD2, TEAD3, TEAD4, TEC, TECPR1,
TECPR2, TECR, TEDC1, TEDC2, TEF, TEFM, TEKT2, TEKT3, TEKTIP1, TELO2, TENM2, TENM3, TENT4A, TENT4B, TEP1, TEPSIN, TERB1, TERF2, TESC, TESK2, TESMIN, TET3, TEX10, TEX101, TEX12,
TEX14, TEX19, TEX2, TEX264, TEX38, TEX55, TEX9, TF, TFAM, TFAP2A, TFAP2E, TFAP4, TFB1M, TFDP1, TFEB, TFF1, TFIP11, TFPT, TFR2, TFRC, TG, TGDS, TGFA, TGFB1, TGFB1I1,
TGFB2, TGFB3, TGFBR3, TGFBR3L, TGFBRAP1, TGIF1, TGIF2, TGM1, TGM2, TGOLN2, TGS1, TH, THAP1, THAP11, THAP12, THAP2, THAP3, THAP4, THAP6, THAP8, THBS1, THBS3, THEM4, THEM6, THOC1,
THOC2, THOC3, THOC5, THOC6, THOC7, THRA, THRAP3, THRB, THSD4, THSD7A, THTPA, THUMPD1, THUMPD2, THUMPD3, THY1, THYN1, TIAL1, TIAM1, TIAM2, TICAM2, TIGAR, TIGD1, TIGD2, TIGD3, TIGD5,
TIGD6, TIGD7, TIMCC, TIMELESS, TIMM10B, TIMM13, TIMM17A, TIMM17B, TIMM21, TIMM22, TIMM23, TIMM29, TIMM44, TIMM50, TIMM8A, TIMM8B, TIMMDC1, TIMP1, TIMP2, TINAGL1, TINF2, TIPARP, TIPE1, TIPIN, TIPRL,
TIRAP, TJAP1, TJP1, TJP2, TJP3, TK1, TK2, TKFC, TKT, TKTL2, TLCD1, TLCD2, TLCD3A, TLCD3B, TLCD5, TLE1, TLE3, TLE4, TLE5, TLE6, TLK1, TLK2, TLNRD1, TLR5, TLX1,
TLX2, TM2D1, TM2D2, TM2D3, TM4SF1, TM4SF19, TM7SF2, TM9SF1, TM9SF2, TM9SF4, TMA7, TMBIM1, TMBIM4, TMBIM6, TMC4, TMC5, TMC6, TMC7, TMCC2, TMCO1, TMCO4, TMED1, TMED10, TMED2, TMED4,
TMED5, TMED8, TMEFF2, TMEM101, TMEM102, TMEM105, TMEM106A, TMEM106B, TMEM106C, TMEM114, TMEM120A, TMEM121, TMEM123, TMEM126A, TMEM127, TMEM128, TMEM129, TMEM131, TMEM131L, TMEM132A, TMEM134, TMEM135, TMEM138, TMEM144, TMEM145,
TMEM147, TMEM14A, TMEM14B, TMEM14C, TMEM150A, TMEM160, TMEM161A, TMEM161B, TMEM163, TMEM164, TMEM165, TMEM167A, TMEM167B, TMEM168, TMEM169, TMEM170A, TMEM175, TMEM176A, TMEM176B, TMEM178A, TMEM179B, TMEM18, TMEM181, TMEM182, TMEM184A,
TMEM184B, TMEM184C, TMEM185B, TMEM186, TMEM190, TMEM191C, TMEM198, TMEM200B, TMEM200C, TMEM201, TMEM203, TMEM205, TMEM208, TMEM214, TMEM215, TMEM216, TMEM217, TMEM219, TMEM221, TMEM223, TMEM229A, TMEM230, TMEM231, TMEM232, TMEM242,
TMEM245, TMEM247, TMEM248, TMEM25, TMEM250, TMEM254, TMEM255B, TMEM258, TMEM259, TMEM260, TMEM263, TMEM266, TMEM267, TMEM268, TMEM269, TMEM272, TMEM33, TMEM35B, TMEM39A, TMEM39B, TMEM42, TMEM44, TMEM45A, TMEM45B, TMEM50A,
TMEM50B, TMEM51, TMEM52, TMEM53, TMEM59, TMEM59L, TMEM60, TMEM62, TMEM63A, TMEM63B, TMEM63C, TMEM64, TMEM65, TMEM67, TMEM68, TMEM69, TMEM70, TMEM79, TMEM80, TMEM82, TMEM86A, TMEM86B, TMEM87B, TMEM89, TMEM9,
TMEM91, TMEM92, TMEM94, TMEM95, TMF1, TMIGD2, TMOD3, TMPO, TMPRSS2, TMPRSS6, TMPRSS9, TMSB10, TMTC1, TMTC2, TMUB2, TMX1, TMX2, TMX3, TMX4, TNFAIP1, TNFAIP2, TNFAIP3, TNFAIP8, TNFRSF10A, TNFRSF10C,
TNFRSF11B, TNFRSF12A, TNFRSF13C, TNFRSF18, TNFRSF1A, TNFRSF21, TNFRSF25, TNFRSF4, TNFRSF6B, TNFSF12, TNFSF13, TNIK, TNIP1, TNIP2, TNK1, TNK2, TNNC2, TNNI3K, TNNT1, TNPO1, TNPO2, TNRC18, TNRC6A, TNRC6B, TNRC6C,
TNS1, TNS2, TNS3, TNXB, TOB1, TOE1, TOLLIP, TOM1, TOM1L1, TOM1L2, TOMM22, TOMM34, TOMM40, TOMM6, TONSL, TOP1, TOP1MT, TOP2A, TOP2B, TOP3B, TOP6BL, TOPAZ1, TOR1A, TOR1AIP1, TOR1AIP2,
TOR1B, TOR2A, TOR3A, TOR4A, TOX2, TP53, TP53BP1, TP53BP2, TP53I11, TP53I13, TP53I3, TP53INP2, TP53TG5, TP73, TPBG, TPCN2, TPD52L1, TPD52L2, TPGS1, TPI1, TPM1, TPM2, TPM4, TPMT, TPO,
TPPP3, TPR, TPRA1, TPRKB, TPRN, TPST1, TPST2, TPT1, TRA2A, TRA2B, TRABD, TRABD2A, TRABD2B, TRADD, TRAF2, TRAF3, TRAF4, TRAF6, TRAF7, TRAFD1, TRAIP, TRAK1, TRAK2, TRAM1, TRAM2,
TRAP1, TRAPPC10, TRAPPC11, TRAPPC12, TRAPPC13, TRAPPC14, TRAPPC2, TRAPPC2B, TRAPPC2L, TRAPPC3, TRAPPC5, TRAPPC6A, TRAPPC8, TRAPPC9, TRBV4-1, TRBV5-6, TRBV7-3, TRDMT1, TREH, TRERF1, TREX1, TREX2, TRIAP1, TRIB2, TRIB3,
TRIM11, TRIM13, TRIM14, TRIM16L, TRIM17, TRIM2, TRIM23, TRIM24, TRIM25, TRIM26, TRIM27, TRIM28, TRIM29, TRIM3, TRIM32, TRIM33, TRIM36, TRIM37, TRIM40, TRIM41, TRIM45, TRIM46, TRIM47, TRIM52, TRIM56,
TRIM58, TRIM59, TRIM61, TRIM62, TRIM65, TRIM67, TRIM7, TRIM71, TRIM73, TRIM74, TRIM8, TRIML2, TRIO, TRIOBP, TRIP10, TRIP11, TRIP12, TRIP4, TRIP6, TRIQK, TRIR, TRIT1, TRMO, TRMT1, TRMT10B,
TRMT10C, TRMT112, TRMT13, TRMT1L, TRMT2A, TRMT2B, TRMT5, TRMT6, TRMT61A, TRMT61B, TRMT9B, TRMU, TRNAU1AP, TRNP1, TRPC1, TRPC4AP, TRPM4, TRPM6, TRPT1, TRPV3, TRPV4, TRUB1, TRUB2, TSACC, TSC1,
TSC2, TSC22D1, TSC22D2, TSC22D4, TSEN15, TSEN2, TSEN34, TSEN54, TSFM, TSG101, TSGA10, TSHR, TSKU, TSLIG3A, TSLIG3C, TSLP, TSN, TSNARE1, TSNAXIP1, TSPAN10, TSPAN15, TSPAN2, TSPAN3, TSPAN31, TSPAN32,
TSPAN4, TSPAN9, TSPOAP1, TSPYL2, TSPYL5, TSR1, TSSC4, TSSK3, TSSK4, TST, TSTD1, TSTD2, TSTD3P, TTBK1, TTBK2, TTC12, TTC13, TTC14, TTC17, TTC19, TTC21A, TTC21B, TTC23, TTC23L, TTC27,
TTC28, TTC29, TTC31, TTC32, TTC33, TTC38, TTC39B, TTC39C, TTC4, TTC6, TTC7A, TTC7B, TTC9C, TTF1, TTF2, TTI1, TTI2, TTK, TTL, TTLL10, TTLL11, TTLL12, TTLL13, TTLL2, TTLL3,
TTLL5, TTLL6, TTLL7, TTLL9, TTPAL, TTYH1, TTYH2, TTYH3, TUBA1B, TUBA1C, TUBA3D, TUBA4A, TUBA4B, TUBB, TUBB2A, TUBB3, TUBB4A, TUBB4B, TUBD1, TUBE1, TUBG2, TUBGCP3, TUBGCP4, TUBGCP6, TUFT1,
TULP1, TULP3, TULP4, TUSC2, TUT1, TUT4, TUT7, TVP23B, TVP23C, TWF2, TWIST2, TWNK, TXLNA, TXLNG, TXN, TXN2, TXNDC11, TXNDC12, TXNDC15, TXNDC16, TXNDC5, TXNDC9, TXNIP, TXNL1, TXNL4A,
TXNRD1, TXNRD2, TYK2, TYMP, TYMS, TYSND1, TYW3, TYW5, TZMP1, U2AF2, UAP1, UAP1L1, UBA1, UBA2, UBA5, UBA52, UBA6, UBA7, UBAC1, UBAC2, UBALD1, UBALD2, UBAP2L, UBB, UBC,
UBE2A, UBE2B, UBE2C, UBE2D2, UBE2D3, UBE2D4, UBE2E1, UBE2E3, UBE2F, UBE2F-SCLY, UBE2G1, UBE2G2, UBE2H, UBE2I, UBE2K, UBE2L3, UBE2L6, UBE2M, UBE2N, UBE2O, UBE2Q1, UBE2Q2, UBE2R2, UBE2S, UBE2V1,
UBE2Z, UBE3A, UBE3B, UBE3D, UBE4A, UBE4B, UBIAD1, UBL3, UBL4A, UBL5, UBL7, UBN1, UBN2, UBOX5, UBP1, UBQLN1, UBR1, UBR3, UBR4, UBR5, UBTD1, UBTF, UBXN1, UBXN11, UBXN2A,
UBXN2B, UBXN6, UBXN8, UCHL1, UCHL5, UCK1, UCKL1, UCN, UCN2, UCP1, UCP2, UEVLD, UFD1, UFL1, UFSP1, UFSP2, UGCG, UGDH, UGGT1, UGGT2, UGP2, UHMK1, UHRF1, UIMC1, ULK1,
ULK3, ULK4, UMPS, UNC119, UNC119B, UNC13D, UNC45A, UNC5B, UNC80, UNC93B1, UNG, UNK, UNKL, UPB1, UPF3A, UPF3B, UPK2, UPK3B, UPP1, UPP2, UQCC1, UQCC2, UQCC3, UQCC4, UQCC5,
UQCC6, UQCRC1, URB1, URB2, URGCP, URGCP-MRPS24, UROD, UROS, USE1, USF2, USH1C, USHBP1, USO1, USP1, USP10, USP11, USP12, USP13, USP14, USP15, USP19, USP2, USP21, USP22, USP24,
USP25, USP28, USP29, USP30, USP31, USP32, USP33, USP34, USP35, USP36, USP37, USP38, USP39, USP4, USP40, USP42, USP43, USP44, USP45, USP46, USP48, USP49, USP53, USP6, USP6NL,
USP7, USP8, USP9X, USPL1, UST, UTP11, UTP14A, UTP15, UTP18, UTP20, UTP23, UTP4, UTP6, UTRN, UTS2B, UVRAG, UXT, VAC14, VAMP3, VAMP4, VAMP7, VAMP8, VANGL1, VANGL2, VAPA,
VARS1, VARS2, VASH1, VASN, VASP, VAT1, VAV2, VAV3, VAX1, VAX2, VBP1, VCF1, VCF2, VCL, VCP, VCPKMT, VDAC2, VDAC3, VDR, VEGFA, VEGFB, VEZF1, VEZT, VGF, VGLL3,
VGLL4, VHL, VILL, VIPR1, VIRMA, VLDLR, VMA12, VMA21, VMA22, VMAC, VMP1, VOPP1, VPS11, VPS13A, VPS13B, VPS13D, VPS16, VPS26C, VPS28, VPS29, VPS33A, VPS36, VPS37A, VPS37B, VPS37C,
VPS37D, VPS39, VPS45, VPS4A, VPS4B, VPS51, VPS52, VPS53, VPS54, VPS72, VPS8, VPS9D1, VRK1, VRK2, VRK3, VRTN, VSIG10, VSIR, VSNL1, VSX2, VTA1, VTI1B, VWA1, VWA3B, VWA5B2,
VWA7, VWA8, VWCE, VWDE, WAC, WAPL, WARS1, WARS2, WAS, WASF1, WASF2, WASHC2C, WASHC3, WBP1, WBP2, WBP4, WDCP, WDFY2, WDFY4, WDHD1, WDPCP, WDR1, WDR11, WDR12, WDR18,
WDR20, WDR24, WDR25, WDR27, WDR3, WDR31, WDR33, WDR35, WDR37, WDR38, WDR4, WDR41, WDR43, WDR45, WDR45B, WDR46, WDR47, WDR5, WDR53, WDR54, WDR55, WDR59, WDR6, WDR62, WDR70,
WDR72, WDR73, WDR81, WDR82, WDR83, WDR83OS, WDR86, WDR87, WDR89, WDR90, WDR91, WDR97, WDSUB1, WDTC1, WEE1, WFDC2, WFDC3, WFIKKN1, WFS1, WHAMM, WHR1, WHRN, WIPF1, WIPF2, WIPI1,
WIPI2, WIZ, WNK1, WNK2, WNK4, WNT11, WNT16, WNT2B, WNT3A, WNT5B, WNT6, WNT7B, WRAP53, WRAP73, WRN, WSCD2, WT1, WTAP, WWC1, WWC2, WWP1, WWP2, XAB2, XIAP, XKR4,
XKR9, XKRX, XPA, XPC, XPNPEP3, XPO1, XPO7, XPOT, XRCC1, XRCC2, XRCC3, XRCC4, XRCC5, XRCC6, XRN1, XRN2, XRRA1, XXYLT1, XYLB, XYLT2, YAF2, YAP1, YARS1, YBEY, YBX1,
YBX2, YEATS4, YIF1A, YIF1B, YIPF1, YIPF2, YIPF3, YIPF4, YIPF6, YIPF7, YJU2B, YKT6, YLPM1, YME1L1, YOD1, YPEL1, YPEL2, YPEL3, YPEL5, YRDC, YTHDC1, YTHDC2, YTHDF1, YTHDF2, YTHDF3,
YWHAB, YWHAE, YWHAG, YWHAQ, YWHAZ, YY1, YY1AP1, ZACN, ZBED1, ZBED3, ZBED4, ZBED5, ZBED8, ZBTB1, ZBTB10, ZBTB11, ZBTB12, ZBTB14, ZBTB16, ZBTB17, ZBTB20, ZBTB21, ZBTB22, ZBTB25, ZBTB26,
ZBTB3, ZBTB34, ZBTB35, ZBTB37, ZBTB38, ZBTB4, ZBTB40, ZBTB41, ZBTB42, ZBTB44, ZBTB45, ZBTB48, ZBTB49, ZBTB7A, ZBTB7B, ZBTB7C, ZBTB8B, ZBTB9, ZC2HC1C, ZC3H10, ZC3H12A, ZC3H12C, ZC3H14, ZC3H15, ZC3H3,
ZC3H4, ZC3H7A, ZC3H7B, ZC3HC1, ZC4H2, ZCCHC17, ZCCHC18, ZCCHC2, ZCCHC24, ZCCHC4, ZCCHC7, ZCCHC8, ZCRB1, ZCWPW1, ZCWPW2, ZDBF2, ZDHHC1, ZDHHC11, ZDHHC12, ZDHHC13, ZDHHC14, ZDHHC16, ZDHHC17, ZDHHC21, ZDHHC22,
ZDHHC23, ZDHHC24, ZDHHC3, ZDHHC4, ZDHHC5, ZDHHC8, ZDHHC9, ZEB1, ZEB2, ZER1, ZFAND1, ZFAND2A, ZFAND2B, ZFAND3, ZFAND4, ZFAND5, ZFAT, ZFHX2, ZFHX3, ZFHX4, ZFP1, ZFP14, ZFP2, ZFP28, ZFP30,
ZFP36L1, ZFP37, ZFP57, ZFP62, ZFP64, ZFP69, ZFP69B, ZFP82, ZFP90, ZFP91, ZFP91-CNTF, ZFPL1, ZFPM1, ZFPM2, ZFTA, ZFTRAF1, ZFX, ZFY, ZFYVE21, ZFYVE27, ZFYVE9, ZGPAT, ZHX1, ZHX1-C8orf76, ZHX2,
ZHX3, ZIC1, ZIC2, ZIC4, ZIM2, ZKSCAN1, ZKSCAN2, ZKSCAN5, ZMAT3, ZMIZ1, ZMIZ2, ZMYM1, ZMYM2, ZMYM3, ZMYM5, ZMYND10, ZMYND11, ZMYND12, ZMYND19, ZMYND8, ZNF100, ZNF101, ZNF106, ZNF114, ZNF12,
ZNF121, ZNF132, ZNF133, ZNF135, ZNF136, ZNF140, ZNF142, ZNF143, ZNF146, ZNF148, ZNF16, ZNF169, ZNF17, ZNF177, ZNF18, ZNF180, ZNF181, ZNF182, ZNF184, ZNF185, ZNF189, ZNF19, ZNF195, ZNF197, ZNF2,
ZNF20, ZNF200, ZNF202, ZNF205, ZNF207, ZNF211, ZNF212, ZNF213, ZNF214, ZNF217, ZNF219, ZNF222, ZNF23, ZNF233, ZNF235, ZNF236, ZNF24, ZNF25, ZNF250, ZNF251, ZNF26, ZNF260, ZNF263, ZNF264, ZNF266,
ZNF267, ZNF273, ZNF276, ZNF277, ZNF28, ZNF280C, ZNF280D, ZNF282, ZNF285, ZNF286A, ZNF286B, ZNF3, ZNF300, ZNF318, ZNF32, ZNF320, ZNF321P, ZNF324, ZNF324B, ZNF326, ZNF329, ZNF331, ZNF334, ZNF337, ZNF33A,
ZNF34, ZNF341, ZNF343, ZNF345, ZNF346, ZNF354A, ZNF362, ZNF367, ZNF382, ZNF383, ZNF384, ZNF385A, ZNF385C, ZNF385D, ZNF394, ZNF395, ZNF396, ZNF397, ZNF398, ZNF407, ZNF408, ZNF41, ZNF410, ZNF414, ZNF419,
ZNF420, ZNF423, ZNF428, ZNF432, ZNF436, ZNF440, ZNF441, ZNF443, ZNF444, ZNF445, ZNF446, ZNF45, ZNF451, ZNF460, ZNF461, ZNF467, ZNF468, ZNF473, ZNF48, ZNF483, ZNF485, ZNF490, ZNF491, ZNF496, ZNF497,
ZNF500, ZNF501, ZNF507, ZNF512, ZNF512B, ZNF513, ZNF514, ZNF516, ZNF518A, ZNF519, ZNF524, ZNF525, ZNF526, ZNF527, ZNF528, ZNF529, ZNF530, ZNF536, ZNF540, ZNF543, ZNF544, ZNF547, ZNF548, ZNF549, ZNF550,
ZNF551, ZNF554, ZNF555, ZNF559, ZNF562, ZNF563, ZNF565, ZNF567, ZNF569, ZNF57, ZNF570, ZNF571, ZNF574, ZNF575, ZNF576, ZNF578, ZNF580, ZNF581, ZNF582, ZNF583, ZNF584, ZNF585B, ZNF587B, ZNF589, ZNF592,
ZNF593, ZNF597, ZNF598, ZNF599, ZNF600, ZNF605, ZNF607, ZNF608, ZNF609, ZNF611, ZNF614, ZNF615, ZNF616, ZNF619, ZNF620, ZNF621, ZNF623, ZNF625, ZNF625-ZNF20, ZNF627, ZNF628, ZNF629, ZNF638, ZNF639, ZNF641,
ZNF644, ZNF652, ZNF653, ZNF654, ZNF655, ZNF660, ZNF664, ZNF668, ZNF672, ZNF674, ZNF675, ZNF677, ZNF687, ZNF688, ZNF689, ZNF691, ZNF692, ZNF696, ZNF697, ZNF699, ZNF7, ZNF700, ZNF701, ZNF706, ZNF707,
ZNF709, ZNF71, ZNF710, ZNF711, ZNF713, ZNF721, ZNF726, ZNF74, ZNF740, ZNF746, ZNF747, ZNF75A, ZNF75D, ZNF76, ZNF761, ZNF763, ZNF765, ZNF768, ZNF77, ZNF770, ZNF771, ZNF773, ZNF774, ZNF775, ZNF780A,
ZNF780B, ZNF781, ZNF782, ZNF783, ZNF784, ZNF785, ZNF786, ZNF787, ZNF789, ZNF79, ZNF790, ZNF791, ZNF792, ZNF799, ZNF8, ZNF804B, ZNF805, ZNF808, ZNF814, ZNF816, ZNF821, ZNF831, ZNF835, ZNF837, ZNF839,
ZNF843, ZNF844, ZNF845, ZNF846, ZNF852, ZNF862, ZNF865, ZNF875, ZNF888, ZNF91, ZNF99, ZNFX1, ZNHIT2, ZNHIT6, ZNRD2, ZNRF3, ZP3, ZPBP, ZPR1, ZRANB3, ZSCAN10, ZSCAN16, ZSCAN2, ZSCAN20, ZSCAN21,
ZSCAN22, ZSCAN23, ZSCAN25, ZSCAN26, ZSCAN29, ZSCAN30, ZSCAN31, ZSCAN5A, ZSCAN9, ZSWIM2, ZSWIM3, ZSWIM4, ZSWIM6, ZSWIM7, ZSWIM8, ZSWIM9, ZW10, ZWINT, ZXDC, ZYG11B, ZYX, ZZEF1, ZZZ3

Transcription factor: AGO1 (argonaute RISC component 1)
